dilated cardiomyopathy 1A
Rattus norvegicus, Alliance of Genome Resources disease annotations

A dilated cardiomyopathy that has material basis in mutation in the LMNA gene on chromosome 1q21.

Identifier: DOID:0110425
Synonyms: CDCD1; CMD1A; dilated cardiomyopathy, LMNA; dilated cardiomyopathy with conduction defect 1; familial dilated cardiomyopathy with conduction defect due to LMNA mutation
Parent terms: is a autosomal dominant disease; is a dilated cardiomyopathy; is a Laminopathies
Evidence codes: IEA electronic annotation

Associated genes (4):
- Dot1l (DOT1 like histone lysine methyltransferase): implicated via orthology, IEA based on Dot1l (Mmu)
- Lmnb1 (lamin B1): implicated via orthology, IEA based on LamC (Dme)
- Lmnb2 (lamin B2): implicated via orthology, IEA based on LamC (Dme)
- Lmna (lamin A/C): implicated via orthology, IEA based on LMNA (Hsa), LamC (Dme), Lmna (Mmu)
